Gene set: TG(14:0/20:3n6/16:1(9Z))
Species: Homo sapiens
Database: Harmonizome dataset HMDB Metabolites of Enzymes
Link: http://www.hmdb.ca/metabolites/HMDB42609
Set type: metabolite
Association: protein-metabolite associations by manual literature curation
Measurement: association by literature curation

Genes (34):
SLC27A1 DGAT1 CETP MGLL LPL DGAT2 APOA5 MOGAT2 LIPG APOE CPT1A LIPE LIPC CPT2 P4HB PNPLA3 MOGAT3 CD36 CPT1B PNLIP PNLIPRP2 APOA4 MTTP APOA1 LIPA
MOGAT1 LIPF CEL CES1 PLB1 APOC3 APOB PNPLA4 PNLIPRP1
